Organism: Xenopus tropicalis
Source: Alliance of Genome Resources disease annotations
Evidence codes: IEA electronic annotation

Associated genes (2):
- hycc1 (hyccin PI4KA lipid kinase complex subunit 1): implicated via orthology, IEA based on HYCC1 (Hsa), Hyccin (Dme)
- hycc2 (hyccin PI4KA lipid kinase complex subunit 2): implicated via orthology, IEA based on Hyccin (Dme)

Disease: hypomyelinating leukodystrophy 5
A hypomyelinating leukodystrophy characterized by autosomal recessive inheritance of congenital cataract, progressive neurologic impairment, and diffuse myelin deficiency that has material basis in homozygous mutation in the FAM126A gene on chromosome 7p15.
Identifier: DOID:0060793
Synonyms: HLD5; HYCC1-RELATED CONDITION; hypomyelination and congenital cataract; hypomyelination and congenital cataract: HCC; hypomyelination-congenital cataract syndrome
Parent terms: is a autosomal recessive disease; is a hypomyelinating leukodystrophy; is a cataract
